Organism: Homo sapiens
Source: miEAA, NPInter precursor

microRNAs (1):
- hsa-mir-411

microRNA set: NONHSAG024860
